# tolterodine

Organism: Homo sapiens
Source: Probes & Drugs

Targets (28):
- HRH1 (histamine receptor H1): biochemical pActivity 6.14
- LMNA (lamin A/C): biochemical pActivity 4.45
- PTGS1 (prostaglandin-endoperoxide synthase 1): biochemical pActivity 4.91
- ADRA1A (adrenoceptor alpha 1A): biochemical pActivity 5.56; cellular pActivity 4.61
- KCND3 (potassium voltage-gated channel subfamily D member 3): cellular pActivity 4.9
- CACNA1C (calcium voltage-gated channel subunit alpha1 C): cellular pActivity 4.6
- OPRK1 (opioid receptor kappa 1): biochemical pActivity 5.17
- KCNH2 (potassium voltage-gated channel subfamily H member 2): biochemical pActivity 7.77; cellular pActivity 6.85
- HRH2 (histamine receptor H2): biochemical pActivity 5.5
- ADRB2 (adrenoceptor beta 2): cellular pActivity 5.41
- CHRM5 (cholinergic receptor muscarinic 5): antagonist; biochemical pActivity 8.65; cellular pActivity 8.66
- SIGMAR1 (sigma receptor chaperone 1): biochemical pActivity 6.67
- CHRM3 (cholinergic receptor muscarinic 3): antagonist; biochemical pActivity 8.45; cellular pActivity 8.44; drug target
- CHRM1 (cholinergic receptor muscarinic 1): antagonist; biochemical pActivity 8.45; cellular pActivity 8.27
- SLC6A4 (solute carrier family 6 member 4): biochemical pActivity 4.69
- ESR1 (estrogen receptor 1): biochemical pActivity 4.12
- FFAR4 (free fatty acid receptor 4): cellular pActivity 5.36
- GPM3: biochemical pActivity 7.7
- CHRM4 (cholinergic receptor muscarinic 4): antagonist; biochemical pActivity 8.35; cellular pActivity 8.51
- RORC (RAR related orphan receptor C): biochemical pActivity 5.25
- MAPT (microtubule associated protein tau): biochemical pActivity 5.3
- SCN5A (sodium voltage-gated channel alpha subunit 5): biochemical pActivity 4.85; cellular pActivity 5.04
- CHRM2 (cholinergic receptor muscarinic 2): inverse agonist, antagonist; biochemical pActivity 8.45; cellular pActivity 7.63
- TMEM97 (transmembrane protein 97): biochemical pActivity 6.78
- HTR2A (5-hydroxytryptamine receptor 2A): biochemical pActivity 5.05
- CX3CR1 (C-X3-C motif chemokine receptor 1): cellular pActivity 5.43
- KCNE1 (potassium voltage-gated channel subfamily E regulatory subunit 1): cellular pActivity 4.1
- KCNQ1 (potassium voltage-gated channel subfamily Q member 1): cellular pActivity 4.1
